Organism: Homo sapiens
Source: Harmonizome dataset CCLE Cell Line Gene CNV Profiles (part 1 of 2)
Set type: cell line
Association: gene-cell line associations by copy number variation of gene across cell lines
Measurement: copy number variation by microarray

High copy number (2521):
RAB3GAP1, SRD5A2, TTC27, PATL2, MGA, SERF2, LOC100271832, SPAST, CAB39, FBN1, LINC00486, MIR1282, ARPP19, SPATA3, MIR558, SERINC4, ITM2C, MAP3K19, GOLM2, PSMD1, NLRC4, LOC643542, B2M, ATOSA, SPG11,
HTR2B, PLA2G4F, CHRFAM7A, MIR627, ONECUT1, WDR76, PCYT1B, SP100, GALNT14, MIR626, EIF3J, GREM1, VPS39, TMEM87A, DPY30, ELL3, OR4C46, HYPK, FMN1, MFAP1, SERF2-C15ORF63, SLC30A6, CEP152, EHD3, PDIA3,
XDH, LOC151484, EIF3J-DT, GPR55, SCG5, LOC151475, FRMD5, MIR4765, CAPN14, ACMSD, PIN4P1, MYADML, EID1, CCNT2, CATSPER2P1, SHC4, OR4A5, WHAMMP1, CCNT2-AS1, SPATA3-AS1, CTDSPL2, C2orf72, YIPF4, MYO5C, MYO5A,
MNS1, TEX9, ZNF280D, RFX7, BIRC6, LOC645949, ANKRD7, LSM8, MIR1301, DNMT3A, DTNB, POMC, DNAJC27, EFR3B, ASXL2, DNAJC27-AS1, OR1A1, OR3A1, OR3A2, OR3A4P, GANC, ZNF106, CAPN3, MYLK4, SMIM21,
CAMKK1, NCBP3, GABRB3, FAM228A, ITSN2, SALL3, NFATC1, CENPO, PTRHD1, ADCY3, ATP2B1-AS1, CTDP1, KLHL29, FBXO15, C18orf63, TIMM21, TSHZ1, PTGR3, DIPK1C, CYB5A, OR1D4, SYPL1, CDHR3, NAMPT, KCND2,
CCDC71L, LOC145783, PNPLA8, DLD, LAMB1, LAMB4, UBXN4, LCT, MCM6, LOC100507600, ZRANB3, MIR128-1, PFN4, TP53I3, FKBP1B, SF3B6, WDCP, MFSD2B, FAM228B, UBXN2A, ATAD2B, SLC26A3, PIK3CG, PRKAR2B, CBLL1,
HBP1, SLC26A4-AS1, DUS4L, BCAP29, SLC26A4, FAM47C, CNDP1, ZNF407-AS1, CNDP2, MIR5011, DNAAF4-CCPG1, CCPG1, DNAAF4, ZNF407, PIGB, PIERCE2, RAB27A, MIR628, RSL24D1, CDH19, NEDD4, LINC02249, TSLIG3A, RASGRP3, MAGEA11,
EOLA1-DT, EOLA1, CAPN13, LTBP1, TRIM69, IDS, POLR2M, MYZAP, GCOM1, BBX, EIF3IP1, LRRN3, OSR1, RHOB, MIR4757, LINC00926, CTTNBP2, GPR85, SMIM30, TCF12, CGNL1, TRMT61B, PCARE, PPP1CB, SPDYA,
PLB1, SLC35F6, CENPA, LOC100505716, FOSL2, CIB4, CIMIP2C, KCNK3, DPYSL5, OTOF, KIF3C, SELENOI, DRC1, NCOA1, HADHB, HADHA, GOLGA8T, ADGRF3, ARHGAP11A, CACNA2D1, SEMA3E, SEMA3D, LOC100289656, PDCD6IPP2, GOLGA6L7,
KITLG, RLIG1, CEP290, TMTC3, ZC3H11D, SEMA3A, PHETA2, SMDT1, NAGA, NDUFA6, ATP9B, PCLO, POC1B-GALNT4, GALNT4, ATP2B1, TMEM168, LSMEM1, IFRD1, ZNF277, DOCK4, UPK3BL1, POLR2J2, LHFPL3-AS1, LHFPL3-AS2, PDPR,
KMT2E-AS1, LOC100505817, SRPK2, KMT2E, SCARNA5, SCARNA6, SAG, ATG16L1, SEPTIN3, DGKD, CENPM, SMIM45, ECEL1, ALPI, TRIM54, MPV17, SLC30A3, UCN, DNAJC5G, EMILIN1, KHK, PRR30, PREB, ABHD1, SLC5A6,
OST4, CGREF1, TCF23, AGBL5, ATRAID, TMEM214, MAPRE3, RAB10, CAD, EFCAB10, RINT1, ATXN7L1, GAREM2, APOB, LDAH, GDF7, FYB2, SH2B2, MIR4285, LOC100289561, SPDYE6, LOC100630923, ORAI2, PRKRIP1, MET,
MIR5090, MIR4467, ALKBH4, LRWD1, POLR2J, CUX1, NUP160, AGBL2, FNBP4, PTPRJ, OR4B1, OR4X1, OR4X2, OR4S1, OR4C3, LINC02903, DNAJB9, THAP5, COG5, GPR22, POLR2J3, C12orf42, ASZ1, CFTR, WNT2,
STAB2, ST7-OT3, SAMTOR, ORC5, DSEL, CCNG2, SEPTIN11, CCNI, PIWIL1, EIF4E2, MIR5001, RASA4, TIGD1, CHRNG, CHRND, CAV1, CAV2, PRSS56, ARMC10, NAPEPLD, RPL19P12, SPDYE2B, SPDYE2, PSMC2, SLC26A5,
PMPCB, DPY19L2P2, DNAJC2, LRRC17, FBXL13, RELN, PRTG, PYGO1, FAM185A, TMEM185A, TMEM163, CHRNA7, GEN1, LCLAT1, LINC00954, TTC32, CLIP4, MIR4263, TOGARAM2, TRIM49B, TRIM51G, LOC100505776, LOC400655, SOCS6, CD226,
RTTN, NSMCE3, TMX3, OGFRP1, WHAMMP2, LINC00485, ASCL1, WBP2NL, PPP1R3A, LINC01004, PAH, SNORC, NEU2, INPP5D, NGEF, MIR211, KLF13, MTMR10, FAN1, LOC283710, EIF2B4, GTF3C2-AS1, GTF3C2, TEX47, HERC2P10,
OR10H5, OR10H1, DRAM1, WASHC3, IGF1, PMCH, PARPBP, NUP37, GLDN, AP4E1, DCAF13P3, HS1BP3, ALPG, RORA, CYP4F24P, LBH, YPEL5, BRAP, DARS1, MYL10, OR4C45, MOGAT3, PLOD3, FIS1, ZNHIT1,
CLDN15, VGF, AP1S1, NAT16, SERPINE1, MIR4653, MUC17, MUC12, TRIM56, R3HDM1, PHETA1, IFT22, SH2B3, ST7-AS2, MIR1272, RBPMS2, PIF1, PLEKHO2, DIS3L2, CKMT1A, IGDCC3, PDCD7, UBAP1L, CLPX, KBTBD13,
SPG21, ANKDD1A, CILP, MTFMT, RASL12, SLC51B, SRI, STEAP4, FZD10, FZD10-AS1, LOC100190940, SLC41A2, UBE3A, ALDH1L2, MATN3, LAPTM4A, UTP14A, ZDHHC9, PUM2, SDC1, SNORD53, SNORD92, LINC01257, MIR4511, TCF20,
KRTCAP3, FNDC4, NRBP1, GCKR, IFT172, CCDC102B, DOK6, LOC145837, MIR629, TLE3, LINC00593, RPLP1, KIF23, EWSAT1, MKRN9P, LOC728084, SIGLEC15, PSTPIP2, CKAP4, TCP11L2, EPG5, NUAK1, TP53TG1, GRM3, ABCB4,
CROT, TMEM243, ELAPOR2, DMTF1, MIR4497, TRPV4, GLTP, TCHP, GIT2, TRPM7, SPPL2A, USP50, PAQR5, C12orf76, ANKRD13A, DUSP6, MIR3666, PUS7, CDK14, SLC25A40, RUNDC3B, DBF4, BCL2, TRPM1, ABCB1,
LOC441601, NT5DC3, LOC646813, SNX17, ZNF513, FTH1P3, PPM1G, DMXL2, SCG3, TMOD3, LEO1, LYSMD2, TMOD2, CYP19A1, MIR4713, TIPE3, C2CD4A, MDFIC, C2CD4B, OR10H3, OR10H2, KIAA0586, L3HYPDH, GPR135, DACT1,
TIMM9, TOMM20L, JKAMP, PSMA3, ARID4A, PSMA3-AS1, DAAM1, PRDM11, SYT13, DHRS7, PCNX4, PPM1A, PARP16, GPC2, ZNF3, ZKSCAN1, ZSCAN21, GNB2, PVRIG, GIGYF1, POP7, PILRA, PILRB, GJC3, TRIM4,
TMEM225B, COPS6, AZGP1P1, OR2AE1, ZSCAN25, AZGP1, TRAPPC14, CYP3A5, SPACDR, CNPY4, GAL3ST4, MEPCE, PPP1R35, CASTOR3P, TSC22D4, STAG3, MBLAC1, NYAP1, ZCWPW1, MIR4658, CYP3A7, LAMTOR4, RPL6, TAF6, PMS2P1,
SPDYE3, OR4A47, MIR5692C2, CYP3A43, TFR2, PCOLCE, MOSPD3, CYP3A4, ACTL6B, ZNF655, ATP5MF, AP4M1, CYP3A7-CYP3A51P, CPSF4, ATP5MF-PTCD1, UFSP1, SRRT, TRIP6, EPHB4, SLC12A9, ZKSCAN5, ZNF394, ZBED8L, MIR93, MIR106B,
MCM7, MIR25, SAP25, LRCH4, PCOLCE-AS1, FBXO24, PTCD1, BUD31, ACHE, ZNF789, OAS1, OAS3, RPH3A, OAS2, AGFG2, MAGEL2, GLCE, CCDC63, PPP1CC, TFEC, HVCN1, CBLIF, OR4D11, OR4D9, OR4D10,
OAZ2, PCLAF, TRIP4, OR5A1, OR5A2, OR5AN1, ST7, ST7-AS1, ST7-OT4, CHST1, ZNF609, HERC2P9, OR4D6, IGDCC4, PRRG1, ATXN2, RAN, STX2, MPEG1, DTX4, FAM111B, FAM111A, ASNS, EFHD1, BHLHA15,
MGC72080, MYL2, VHRT, SNORD16, RPL4, SNORD18A, SNORD18C, SNORD18B, LMTK2, SFSWAP, BRI3, TECPR1, SNORD115-47, SNORD115-42, SNORD115-45, SNORD115-44, C11ORF48, CSKMT, UQCC3, UBXN1, SNORA57, SNORD115-41, SNORD115-40, SNORD115-48, WASHC4,
RAB11A, MIR3922, ADGRD1, HERC2, SNAPC5, SCARNA14, DIS3L, TIPIN, MAP2K1, BABAM2-AS1, SPATA31H1, RBKS, MRPL33, GPN1, CCDC121, SLC4A1AP, SUPT7L, ZNF512, BABAM2, FOXN4, INTS14, KCNJ13, MS4A2, OOSP2, MS4A3,
FICD, ISCU, SART3, CMKLR1, SLC24A1, RIMBP2, NETO1, TCN1, DENND4A, WSCD2, SENCR, FLI1, KCNJ1, TDG, HSP90B1, UQCC6, MIR3652, KCNJ5-AS1, KCNJ5, ACACB, TP53AIP1, ARHGAP32, ENTREP2, TTC41P, ANP32A-IT1,
MIR4312, POLR3B, LRRN4CL, CORO2B, TMEM263, MTERF2, SPESP1, CYP2D6, CYP2D7, NDUFA6-DT, GNG3, MRPL16, OR10V2P, BSCL2, OR10V1, STX3, NFRKB, APLP2, TMEM45B, ADAMTS15, ST14, ADAMTS8, ZBTB44, PRDM10-DT, APBA2,
FAM222A, FAM222A-AS1, ECEL1P2, MS4A10, MS4A8, MS4A15, IFT81, POC1B, OR4C13, FOXP2, SERHL2, LHX5, SDSL, SDS, PLBD2, MMAB, INTS5, GANAB, USP30-AS1, SVOP, DAO, ALKBH2, USP30, UNG, MVK,
SSH1, UTP20, SPIC, ARL1, UNC13C, SLC17A8, GAS2L3, ANO4, SLC5A8, NR1H4, GNPTAB, CFAP73, SLC8B1, DDX54, RITA1, DRC10, TPCN1, MYBPC1, SYCP3, CHPT1, NDUFA12, LOC100505978, TJP1, SERHL, MGC15885,
MIR190A, LACTB, PTGDR, RPS27L, SIX1, SIX6, PPIB, SIX4, SNX22, C14orf39, TRMT5, SNX1, MNAT1, CDC50B, WDR72, VPS13C, MAPKAPK5-AS1, ADAM1A, ALDH2, C12orf75, ERP29, TMEM116, MKRN3, MIR4508, GIGYF2,
RIC8B, RFX4, LOC100287944, CCDC175, ACTR10, PEG10, MIR4715, TBX5, TBX5-AS1, SLC38A6, PDAP1, GNG11, TFPI2, GNGT1, BET1, MYH16, ARPC1A, ARPC1B, EPO, CUX2, ZAN, TES, SCGB1D1, SCGB2A1, MIR4303,
MIR1251, MIR135A2, MS4A7, MS4A14, LINC00301, MS4A5, MS4A12, INCENP, MS4A13, ANAPC7, TCTN1, MS4A1, NR2E3, CAPZA2, MIR3162, LINC02716, LOC100507384, MMP17, MS4A6A, NEDD1, SLC15A4, GLT1D1, TMEM138, CYB561A3, TKFC,
TMEM216, DDB1, CPSF7, NPTX2, MS4A6E, TMEM130, MIR3609, LOC283683, CYFIP1, MIR3612, TUBGCP5, NIPA1, SLC15A3, CD5, SNORD115-1, TMEM109, VPS37C, CD6, TMEM132A, PRPF19, ZP1, CCDC86, PTGDR2, BAIAP2L1, SNORD115-20,
SNORD115-23, SNORD115-22, SNORD115-25, SNORD115-24, SNORD115-26, SNORD115-28, SNORD115-37, SNORD115-33, SNORD115-30, PWAR4, SNORD115-34, SNORD115-35, SNORD115-38, SNORD115-39, B3GAT3, EEF1G, ROM1, TUT1, SNORD115-14, SNORD115-16, SNORD115-17, SNORD115-27, SNORD115-18, SNORD115-19, SNORD115-13,
MTA2, EML3, MIR4311, LARP6, THAP10, DLX6, DLX6-AS1, SEM1, DLX5, HCFC2, USP3-AS1, FBXL22, NFYB, FEM1B, ITGA11, MEGF11, C15orf61, IQCH-AS1, CORO1C, IQCH, SELPLG, TMEM119, BARX2, PRDM4, ASCL4,
PWP1, APH1B, MC4R, CA12, HIF1A-AS2, ANP32A, SNAPC1, RAB8B, CRY1, CFAP69, STEAP1, STEAP2, DPY19L2P4, GTPBP10, MIR5692A1, WDR43, PRDM10, OSBP, PATL1, APPL2, HEPACAM2, PUS1, CIAO2A, MS4A4A, NAA25,
LINC00929, TAC1, GLYATL1, DTX1, TRAFD1, KCTD10, RBM19, UBE3B, LRCOL1, DDX51, NOC4L, P2RX2, B3GAT1, B3GAT1-DT, RASAL1, DEPDC4, SCYL2, ACTR6, OR4C12, GOLGA2P5, MIR1827, PGAM5, BTG1, CLLU1-AS1, CLLU1,
LOC100128239, THYN1, ACAD8, JAM3, NCAPD3, PLEKHG7, PXMP2, KRT19P2, MIR492, POLE, TLN2, OR5M10, OR6Q1, IMMP2L, TPM1, MORN3, ORAI1, DAPK2, GOLGA8DP, CSNK1G1, SLC22A6, GOLGA6L1, ATP10A, LOC643770, SLC9A7P1,
RTN1, COL1A2, CASD1, SGCE, ANKLE2, TBX3, RRP7A, KPNA7, MIR4652, MIR489, MIR653, VPS50, CALCR, SNHG1, CHRM1, SNORD30, SNORD31, SLC3A2, SNORD22, SNORD25, SNORD27, SNORD26, SNORD29, SNORD28, LOC400548,
CIBAR2, LINC00311, LOC727710, MIR5093, ATP2A2, SCGB1D2, RAD9B, ARPC3, PPTC7, GPN3, VPS29, FAM216A, SLC35C1, FREY1, MAPK8IP1, CRY2, PEX16, LARGE2, PHF21A, MYO9A, SMAD6, AAGAB, LINC01088, SMAD3, DPP8,
OR9Q2, DMP1, DSPP, PDK4, PON1, PON3, PON2, ASB4, OR10W1, OR1S1, OR1S2, OR10Q1, LCTL, ZWILCH, OR5B17, NIPA2, SMURF1, PWAR1, SNORD115-2, SNHG14, HIF1A, SNORD115-21, SNORD115-31, SNORD115-15, SNORD115-32,
MIR548D2, MIR548AA2, MTRNR2L1, SNORD116-8, IBSP, SNORD116-5, SNORD116-7, SNORD116-2, SNORD116-6, SNORD116-25, SNORD116-27, SNORD116-21, SNORD116-10, SNORD116-12, SNORD116-24, SNORD116-26, SNORD116-22, SNORD116-23, SNORD116-28, SNORD116-4, SNORD116-1, SNORD116-20, SNORD116-29, SNORD116-19, SNORD116-18,
SNORD116-11, SNORD116-13, SNORD116-15, SNORD116-14, SNORD116-17, SNORD116-16, SDHAF3, SNORD64, SNORD107, SNORD108, PWARSN, PWAR5, SNORD116-9, SNORD116-3, DYNLRB2, SAMD9, ARMH4, USP3, PGA3, CALML4, SKOR1, MIR5009, CLN6, GLT8D2, LOC728739,
LOC100506136, MIR5705, WHAMMP3, SNAP23, ZNF804B, FAM27E5, SAMD9L, GLYATL2, LOC100130238, SNORA49, CNTF, GLYAT, ULK1, EP400P1, ZFP91, ZFP91-CNTF, EP400, HECTD4, GALNT9, FGD6, VEZT, MIR331, MIR3685, HNRNPUL2, COX4I1,
STX5, HNRNPUL2-BSCL2, HSD17B13, SPARCL1, HSD17B11, NUDT9, VPS26B, SETD1B, LINC01089, HPD, RHOF, TMEM120B, ADAM22, DYNC1I1, EID3, COL26A1, PRKCH, LINC01619, NXF1, NR2C1, WDR74, OR5M11, RNF34, TRRAP, HACD3,
USP44, SLC22A8, SLC22A24, MAPKAPK5, SLC25A3, SNORA53, ACAD10, CHFR, GOLGA3, LOC440117, POLR2G, TMEM179B, TMEM223, TAF6L, METAP2, GLB1L3, SCGB1D4, ZDHHC7, IRX4, NDUFS6, MRPL36, MIR4277, KIAA0513, EEA1, OR9I1,
OR9Q1, KLHL8, CLMB, MIR1910, OR5B3, OR5B2, OR5B12, OR5B21, LINC00943, LINC00944, GINS2, LINC02393, SYT7, LRRC10B, MIR4488, SAXO4, SDHAF2, BTBD18, SELENOH, GSE1, P2RX3, APLNR, LPXN, CT62, LRRC49,
PRG2, FLJ36000, SLC43A1, RTN4RL2, TIMM10, LINC03033, UBE2L6, VWCE, SMTNL1, ANAPC5, NOPCHAP1, SNURF, PIAS1, MTERF1, LRRD1, AKAP9, CYP51A1, MGC16142, RBM48, KRIT1, GATAD1, PEX1, ANKIB1, AHNAK, PGA4,
DCN, MAP2K5, C4orf36, LOC100506746, CRISPLD2, RMST, AMDHD1, MIR5700, CEP83-DT, APOOP5, MIR3182, SOCS2-AS1, SOCS2, CDH8, HERC1, OR5M1, ALPP, FZD1, EMC8, TTC9C, SSRP1, CNOT12, LOC100128714, PSMD9, SNRPF,
ANTXR2, MIR591, ANXA3, NAA11, LINC01094, BCL7A, CFAP251, LOC100128554, UBE2N, MRPL42, OR5M8, CAMKK2, RPLP0P2, KDM2B, PPP1R9A, GOLGA8EP, PAQR3, TMPO, TMPO-AS1, TSPAN18, P2RX4, GK2, LINC00989, PCAT4, SCGB1A1,
PTPN11, MIR4472-2, GARIN6, RAB3IL1, FTH1, BEST1, HSBP1, NDN, ZNF10, CEP83, PLXNC1, MED19, TMX2, ZDHHC5, CLP1, SERPING1, LOC728613, PRG3, LRRC55, SLC43A3, APAF1, IKBIP, ELK3, PGA5, ABTB3,
CDK17, CCDC92, KERA, LUM, SNTB2, KLHL36, MYO1H, COTL1, MIR130A, YPEL4, MLXIP, HSDL1, DNAAF1, HAL, LTA4H, UTP4, TMCC3, TMEM233, FBRSL1, HSP90AB3P, NTN4, CRADD, LINC00939, FAM133B, OR5AP2,
OR5AR1, OR9G1, OR9G9, GNAO1-AS1, LOC283856, NPAP1, FRAS1, OR9G4, SCGB2A2, MIR140, MIR620, SLC25A13, LOC146513, LINC00917, ZNF268, OR5M9, OR5M3, OR8J1, OR8K1, CMTR2, SPMAP2, CHST4, ZNF19, TAT, PMFBP1,
ATP6V0A2, CCDC144NL, MARVELD3, CD82, ZNF821, IST1, ATXN1L, SNORA70D, PHLPP2, DHODH, PKD1L3, SNORD71, AP1G1, P2RX7, HERC2P7, PEBP1, KCNG4, VSIG10, ZNF605, RFC5, WSB2, TAF1C, CDK2AP1, ADAD2, SBNO1,
OSGIN1, MAP1LC3B2, LINC00173, FADS3, SLC22A25, NOS1, HSD17B2, CTNND1, MEPE, SDHAP3, SLC22A10, PTPN13, MLYCD, LINC00507, FBXL9P, TMEM208, CLOCK, TMEM165, SRD5A3-AS1, SLC10A6, ZNF140, OR5AK2, MIR3935, SNORD115-3, SNORD115-4,
SNORD115-6, SNORD115-7, USP10, SNORD115-8, CLDN12, CDK6, TRIP13, MEAK7, DNAH10, VPS4A, TMED6, NIP7, COG8, PDF, TERF2, WWP2, CYB5B, WFDC1, DIABLO, B3GNT4, LRRC43, IL31, VPS33A, MRPL1, MBTPS1,
SOWAHB, NECAB2, SUDS3, OR8H1, OR8K3, OR5T1, PRKAB1, HSPB8, LINC00934, ABCG2, PKD2, SPP1, STBD1, MIR4457, CLPTM1L, CALB2, MIR4450, CPNE2, CETP, NLRC5, HERPUD1, SLC12A3, AACS, ZNF23, PWRN1,
CCDC102A, BMP2K, MYRF, MYRF-AS1, DAGLA, SLC6A3, MED13L, COQ9, POLR2C, DOK4, CCL17, CIAPIN1, CCL22, CX3CL1, SYCE1L, OR8U3, OR8U1, HSF4, MATCAP1, NOL3, FBXL8, EXOC3L1, TRADD, B3GNT9, ELMO3,
E2F4, MIR328, PHAF1, LHFPL3, MIR4498, RAB35, HCAR3, HCAR1, HCAR2, DENR, RSRC2, FADS2, MIR1908, TMEM258, FEN1, MIR611, FADS1, KNTC1, TXNL4B, HP, HPR, HERC5, HERC6, PYURF, PIGY,
DHX38, HNF1A-AS1, HNF1A, LINC00615, CCER1, ZNF26, OASL, C12orf43, ADGRG5, PPM1K, AFF1, LOC100507091, MTRFR, MPHOSPH9, ENKD1, C16orf86, SLC22A9, GFOD2, SLC12A4, DPEP3, DDX28, DPEP2, ZFP90, CTRL, SPRING1,
RNFT2, HRK, CDH3, MIR1538, KIFC3, NQO1, NOB1, SDR42E1, LPCAT1, UACA, SLC38A8, TMX2-CTNND1, SNRPN, CES4A, CES3, CIAO2B, CES2, PDP2, CA7, CDH16, RRAD, SRD5A3, TLL1, SPOCK3, OR5AK4P,
MT1X, MT1H, MT1F, MT1G, MT1B, MT1IP, BRD9, MIR1178, SNORD115-43, SNORD115-29, SNORD115-36, SNORD115-11, WDR35, CIT, SNORD115-10, SNORD115-5, SNORD115-9, SNORD115-12, CHTF8, HAS3, NFAT5, LOC100288637, MT3, MT4, AMFR,
NUDT21, OGFOD1, BBS2, MT2A, MT1L, MT1M, MT1E, MT1A, MT1DP, MT1JP, CDH1, TANGO6, DDX55, ATP2C2, FBXO21, CXCL13, TESC, UGT2B15, CNOT6L, MIR138-2, ZNF664, ETS1, BICDL1, NUP93, IRF8,
NEK1, AADAT, MIR4720, GAN, CHST11, PSME3IP1, DAB2, C9, MIR4635, LOC100506688, NKD2, RSPRY1, ARL2BP, CENPN, ATMIN, C16orf46, GCSH, CMC2, OR5T3, ACADS, CBFB, KATNB1, ABCB9, MIR4304, ARL6IP4,
OGFOD2, VPS37B, HIP1R, ZFHX3, CCDC62, DRC7, RILPL2, KMT5A, MIR4719, EPYC, MPHOSPH6, CCDC158, PITPNM2, AGRP, THAP11, EDC4, NRN1L, NUTF2, RIPOR1, PSKH1, CENPT, TSNAXIP1, ACD, PARD6A, CARMIL2,
DUS2, CTCF, PSMB10, LCAT, SPMIP8, CFAP20, CFAP263, USB1, ZNF319, MMP15, SLC7A6OS, PLA2G15, SMPD3, SLC7A6, NFATC3, PRMT7, ESRP2, FHOD1, SLC9A5, PLEKHG4, LOC643339, PLAAT5, CNGB1, CDH5, LINC00920,
NAE1, CLEC18A, ADGRG3, ADGRG1, GNAO1, SETD6, NDRG4, GINS3, SNORA50A, SNORA46, SLC38A7, PWRN2, TMEM132B, SRRM4, PALLD, SNRNP35, SNORD109A, SNORD109B, RILPL1, MIR3908, LOC100506172, TMED2, TK2, BEAN1, GOT2,
FYB1, HCCAT5, FAM218A, TRIM61, NUP54, TMEM192, ART3, TRIM60, HPF1, CLCN3, BCO1, SMIM31, SCARB2, FAM47E-STBD1, FAM47E, DHX37, RFLNA, SLC6A19, GK3, MSMO1, MIR578, FCSK, MAB21L2, MIR548W, CDH11,
CLIP1-AS1, PLLP, RCHY1, THAP6, MFAP3L, LGALS12, PLAAT4, PLAAT2, LOC100506085, SPPL3, HERC3, NAP1L5, TRMT112, CCDC88B, PRDX5, MIR1237, RPS6KA4, RPLP0, PLAAT3, GCN1, MIR4700, UNC119B, MLEC, POP5, CABP1,
ZCCHC8, HSD11B2, SHROOM3, ZNF84, RICTOR, PRSS54, SLC47A2, RANBP10, ALDH3A2, CSNK2A2, DDX19A, ST3GAL2, SH3RF1, PLCG2, LOC441025, CBR4, NUDT7, ADAMTS18, CMTM2, CMTM3, CKLF, CMTM1, CKLF-CMTM1, ZFTA, LINC00922,
CNOT1, USO1, GOLGA8IP, POU4F2, CXCL11, CXCL10, CLIP1, TERB1, APELA, PSMD7, CCDC38, SLC6A18, ANXA10, LOC100506083, DDX19B, AARS1, SCARB1, PRR14, CXCL9, MIR5188, UBC, DDX60L, BRI3BP, G3BP2, PKD1L2,
CDKL2, SPINDOC, EXOSC6, OR4C15, ASRGL1, PXN-AS1, PXN, ODAPH, TXNRD1, KCNK4, CATSPERZ, ESRRA, GPR137, TRPT1, FERMT3, MTSS2, KCTD19, TPPP3, ZDHHC1, EGLN3, ATP6V0D1, EIF2B1, RTN3, VAC14-AS1, VAC14,
IL34, SLC47A1, OSMR, CDH13, SDAD1, NAAA, OR4C16, LSM6, LINC01095, SLC10A7, CHST6, TAOK3, GLG1, TMEM170A, ADAT1, DYNC1LI2, ANP32CP, CMTM4, GABARAPL2, RASGRP2, DDX60, ZNF827, COX6A1, TERT, OR4A15,
CMIP, IL15, OR8U8, GASK1B, CDKN1B, KARS1, TERF2IP, FLRT1, CLEC3A, TRIAP1, ZNF664-RFLNA, PLA2G1B, SIRT4, MSI1, ZBTB3, RNF112, NUDT4, KLHL2, OR5L2, PPP1R14B, BAD, PLCB3, FKBP2, NUDT22, VEGFB

Gene set: EBC1
A immortal human cell line cell that has the characteristics: Human lung squamous cell carcinoma cell line. TKG0481(Deposited from Tohoku Univ.). (Cell Line Ontology, CLO_0050039)
